# SKI (SKI proto-oncogene)

Organism: Homo sapiens
Source: ChEA3 tissue library, breast
Content: genes co-expressed with the factor in samples of this tissue

Co-expressed genes (300):
SELENON, ADGRA2, ARHGEF40, RERE, ZBTB47, HSPG2, CIC, DCHS1, SYNPO, H6PD, PLEKHM2, ENG, LRP1, WASF2, EHD2, WDR81, LTBP4, ABL1, SORBS3, ANGPTL2, CYB5R3, WDTC1, LMOD1, TNS1, CBX7,
SUN2, CTIF, ZCCHC24, RASIP1, AL513122.2, PIP5K1C, AHDC1, NCOR2, ZDHHC1, HSPA12B, AQP1, NFIC, SLIT3, LIMS2, VWF, CAVIN1, TNXB, AC255361.1, PDGFRB, ZC3H7B, CDH5, PLEKHA4, COL4A2, ZYX, ECE1,
RAPGEF1, RAB3IL1, HIC1, TNS2, PNMA8B, NUCB1, MCAM, TCN2, ATN1, RP11-958N24.1, DENND2B, CD248, SEMA3G, PLPP1, LTBP3, KANK2, NFIX, CYGB, SLC12A4, TGFB1I1, ADAMTS5, C1QTNF1, NOTCH3, PTPN23, ARHGEF17,
LTBP2, MYH11, LAMB2, ADD1, ARHGEF15, MAP3K6, PML, MRGPRF, APBB1, EMILIN1, EPAS1, TLN1, FBLN2, ACTA2, RUSC2, PALM, SRF, AOC3, PALD1, ROBO4, RAB11B, TIMP2, ARAP3, SCN4B, ARHGAP31,
NOTCH4, MGAT1, C1R, ZBTB4, COL18A1, PNPLA2, NISCH, ZNF423, PLVAP, MFAP4, TIE1, C1RL, SERPING1, PLEKHO2, COL6A1, SCAP, ZFP36L1, ITGA7, ZNF865, AP2A2, CLEC14A, GIMAP6, CAMTA2, KANK3, DIPK2B,
HSPB6, PDZRN3, DLL4, SPARCL1, MOCS1, ZNF358, ACVRL1, CYYR1, ADCY3, ARID5A, SCARA5, GPRC5B, PPM1F, EFEMP2, KCTD12, EBF1, CD34, NID1, MED16, TBX15, CX3CL1, PHLDB1, NPR1, PTPRB, DEPP1,
MAP1S, TEK, HDAC5, ADAM33, COL6A2, PCDH12, STAB1, HDAC7, EPB41L2, SORBS1, ISM1, TFE3, GNA11, SIK2, TRIM8, TNFSF12, DAAM2, CD93, HECTD3, MXRA8, SCARF2, HYAL2, RGL1, COL15A1, PKD1,
ISLR, ADRA2A, ADCY4, RASL12, TGFBR3, ARHGAP23, EGFLAM, ITIH5, PKDCC, ZFTA, TPPP, NACAD, PLD3, CYTH3, EGR1, MYH9, ITPKB, GLIS2, CRTC3, SOCS3, LRP5, FES, CSPG4, SMG6, MEGF8,
STAT5A, BTBD2, TSHZ3, CDC42EP1, TMEM204, ECM2, CLDN5, SPRY1, ZNF853, SERPINF1, PDE2A, MIDN, RAB11FIP5, IP6K1, SH2D3C, MAP4, ADGRL4, GJA4, SAMD4B, LZTS2, FCGRT, WIZ, ARHGEF25, TNFRSF1A, RP11-1212A22.1,
CACHD1, SPTBN1, LDB2, OLFML1, POLRMT, NES, MYO1C, KDR, RPS6KA2, SH3PXD2B, CD300LG, GSN, A2M, CNN1, DPT, PPP1R12C, BOC, PCOLCE, TNN, CPXM2, MXRA7, MYL9, PRR12, FZR1, FURIN,
SIX5, DDR2, SLC27A1, PHRF1, PODN, TCF7L1, GNAI2, PLXND1, EVC, RALGDS, PHC2, DAB2IP, BOK, MLLT1, PARVA, TCF4, CCDC80, PTPRS, FMO2, TMEM184B, PPP1R12B, FXYD6, PLPP3, PCDHGB7, BET1L,
LHFPL6, TGFBR2, PPARD, LRP3, JCAD, MINK1, ADAMTS2, NOS3, DENND5A, MRAS, RAMP2, COL4A1, SOX18, TESK1, CD81, TAB1, FZD7, FBLN1, RETSAT, PALMD, DGCR2, TTYH3, FILIP1L, ITSN1, SNTA1
